Gene list: FOXD2-AS1
Species: Homo sapiens
Database: Enrichr library lncHUB lncRNA Co-Expression
Set type: genes whose expression correlates most with the named gene across public RNA-seq samples
Resource: https://amp.pharm.mssm.edu/lnchub/

Genes (100):
ZNF598 FEN1 RHEBL1 WDR4 EPS8L3 KIF4A ATP10B VIL1 FARP2 CDT1 CDC25C KIF2C HECTD3 RCCD1 RPIA MRGBP FOXD2 CENPM DSN1 H2AZ1 ACYP1 CDX2 CDCA7 ADRM1 PIGZ
DHX37 CAPN10 MAST2 TRMT61A RAD54L NCAPH2 TMEM54 ASCL2 SLC26A6 CLN6 GPR35 R3HDML TCF19 ACOT7 TOE1 ACTR5 SKA3 KIFC1 C9orf40 NCAPG PLK1 CDX1 E2F1 TRABD2A PHF19
ZNF367 MRPL37 TPX2 CLCN2 AURKA NHEJ1 LIG1 SIRT6 GTSE1 ANO9 C5orf52 CDH17 BAX SRM PSMC3IP PLOD3 LRR1 KIF18B TCOF1 CDKN3 C16orf95 CAPN15 POC1A NCLN DGKQ
EPHB2 ZNF575 ATAD3A HEPH MUTYH GPA33 DPH2 BAIAP2L2 LGALS4 AP5Z1 CHAF1A TMEM201 SUV39H1 SPIRE2 PRC1 POLD1 HPDL RALY FASTKD4 IQGAP3 PDSS1 RPP25 KLF16 SLC35E4 LMNB2
